Organism: Homo sapiens
Source: miEAA, NPInter mature

microRNAs (70):
hsa-miR-4287, hsa-miR-759, hsa-miR-200a-3p, hsa-miR-1202, hsa-miR-422a, hsa-miR-27a-3p, hsa-miR-2110, hsa-miR-378c, hsa-miR-892a, hsa-miR-378b, hsa-miR-30e-3p, hsa-miR-601, hsa-miR-23a-3p, hsa-miR-30a-3p, hsa-miR-607, hsa-miR-323b-3p, hsa-miR-378a-3p, hsa-miR-188-3p, hsa-miR-4252, hsa-miR-181a-3p, hsa-miR-944, hsa-miR-543, hsa-miR-1323, hsa-miR-4330, hsa-miR-10b-3p,
hsa-miR-508-3p, hsa-miR-1976, hsa-miR-657, hsa-miR-101-3p, hsa-miR-205-3p, hsa-miR-24-1-5p, hsa-miR-3163, hsa-miR-4289, hsa-miR-499a-3p, hsa-miR-29b-2-5p, hsa-miR-539-5p, hsa-miR-3137, hsa-miR-181d-5p, hsa-miR-24-2-5p, hsa-miR-489-3p, hsa-miR-3194-5p, hsa-miR-141-3p, hsa-miR-551b-3p, hsa-miR-181c-3p, hsa-miR-1183, hsa-miR-570-3p, hsa-miR-330-3p, hsa-miR-1305, hsa-miR-758-3p, hsa-miR-130a-3p,
hsa-miR-26a-2-3p, hsa-miR-631, hsa-miR-624-3p, hsa-miR-23b-3p, hsa-miR-4272, hsa-miR-103a-2-5p, hsa-miR-3120-3p, hsa-miR-3174, hsa-miR-181b-5p, hsa-miR-921, hsa-miR-2113, hsa-miR-4262, hsa-miR-138-2-3p, hsa-miR-3065-3p, hsa-miR-548o-3p, hsa-miR-30d-3p, hsa-miR-27b-3p, hsa-miR-510-5p, hsa-miR-494-3p, hsa-miR-2115-3p

microRNA set: PEBP1
